Set: PMC6097700-pgen.1007515.s008.xlsx-S2 Table-S2 Table SATB2 Cort Gene-Set List SATB2
Species: Homo sapiens
Database: Enrichr library Rummagene transcription factors
Study: PMC6097700
Set type: gene sets mined from supplementary tables of open-access papers
Resource: https://rummagene.com/

Genes (756):
STAT5A, ARL15, ROBO2, COPS8, RTTN, CYRIA, MYL4, GNA14, FNIP2, FAM50B, CMC1, CD180, ATG13, SP3, SKI, HAS2, C1QTNF6, DAZ4, MARCKS, H4C15, RNF26, CASTOR2, PSMB7, ZFP36L1, TSEN34,
SMIM30, CDC27, TRIP4, SREBF1, NEBL, GRHPR, PTBP2, H4C12, BMPR1A, FAM53B, VPS13A, NNMT, NUF2, MFF, CHIC2, NEUROD1, MIDN, DEGS1, S1PR1, ZBTB10, MGMT, PTPRG, SH3RF3, SPTSSA, FZD8,
GNA11, CEP128, TPD52, MCMBP, UNKL, LRRC40, MARK2, CS, RPS29, CDKAL1, CSNK1G1, NRXN3, GREM2, MPDZ, CCNH, STAT3, BMPER, LRRTM1, H4C4, RELN, PBX1, NPHP3, CDK17, SEL1L, REG3G,
ANO1, WAC, ATAD2, CNTN5, TMPO, CHRM2, VANGL2, GMPR, DEF8, GPSM3, TMEM80, WT1, ARID1B, MAPKAP1, GAD1, CAMK2D, FAM13C, PARD3B, DNAJC19, ARG1, USP24, H4C14, IMPACT, RXFP2, SLC1A4,
TOX, CENPC, NR2F2, FBXL19, VAV3, FREM2, PIK3R1, H4C2, WDR11, ERLIN2, RFTN1, RFK, MAT2B, PALLD, NFIB, USP47, SASH1, SLC37A3, ETV6, CYP2J2, NAT10, CGNL1, TRIM2, CENPU, PREX1,
SYNE2, PCDH8, CSNK1G3, ALK, EXOC4, VPS13D, NFIA, ANK2, ADAM15, DCLRE1A, PANX1, PRCP, CRY1, NPSR1, HGF, RNF180, KCTD3, NOX3, MAGI3, ALCAM, FANCF, HARBI1, HMCN1, MEF2C, PPP1R3A,
CACHD1, PABPC3, INTU, GRAMD2B, MYT1L, JAZF1, CDH7, LYPD6B, TLE1, NEK7, DIO2, ANO6, KDM7A, PRKCA, MMRN1, HABP2, PPP1R18, ADAMTS6, INSC, DNAH11, RPL14, TBC1D4, SPAG9, RCN1, IRX4,
SLC24A2, TOX3, FBXW7, PEX2, SEMA3E, ARHGAP17, TGIF1, RGS7, ZNF462, CPN2, AANAT, ASCL1, MMS22L, SPATA24, LYPLAL1, PTER, NHLRC2, BMPR1B, CSMD1, ZNF704, TCERG1L, MLLT3, KHDRBS2, SNTB1, CEMIP2,
KDM4C, PBX3, GLCCI1, NRP2, PDCL2, ITPRID1, CCDC34, TRIM32, PIGY, ASTN2, SLC15A2, H4C8, TMEM161B, FBXL7, CRYGD, PMPCB, CADM2, GALNTL6, H4C3, DOK5, ABTB2, CHD9, ERCC4, TMEM132B, ARGLU1,
PLCB1, KIAA1549L, PRKD1, AGBL1, SP8, GTF3C4, FAM174B, U2AF2, QKI, PACRG, MLC1, REG1A, PGPEP1L, FGFR2, TMEM260, CRB1, OMA1, ATF7IP, DCAF8, MPPED2, CLDN20, UNC5D, CAPN9, COPZ2, PGK1,
RRAGD, MVB12B, KIDINS220, GALNT7, THSD4, FADD, CDIN1, H4C16, RDH14, INSM1, GAREM1, ST3GAL4, GALC, MEP1B, PDE4B, DIAPH3, MCPH1, NR2C1, NR5A2, FIGN, PLN, NEK6, FEZ1, ATP5MG, SULF2,
CELF2, CEP44, LCP1, SNX3, CREB5, LIMA1, KMT2A, PRP4K, TSHR, KCNJ2, NEIL3, SHISA2, MEGF9, UBE2M, TNP1, KLF6, ADTRP, ENC1, CHCHD3, AK8, MAP1B, SOX2, SCAF11, LHPP, PAM,
VGLL3, GTF2A1, NINL, ELAVL2, FOXP2, PROS1, ACKR3, PPM1L, ZC3H4, RNASEH2B, PLS1, CHMP2A, CDCA7L, NARS2, SOCS6, EBAG9, LRRC9, MSI2, SLC35F1, CDH10, GOPC, IVNS1ABP, KMT5C, PHIP, DAZ2,
ZSCAN2, NUDT2, SLAIN1, ATRNL1, SORBS2, FARS2, EEA1, AGA, ATE1, MTA2, C1QL3, NRSN1, SLC38A1, FAT3, HMGA2, RPRM, PTPRS, PIPOX, DNAJC5B, PPP1R17, LLPH, SPTLC3, SHANK2, SYTL3, CPE,
OLFM4, DEAF1, RAPGEF2, PAG1, COMMD3-BMI1, PREP, DDR1, GPAT3, RALGAPA2, ADK, SHOX2, ACO1, RCOR1, NMUR2, DCX, PDLIM3, KLF18, LYPD6, BTBD17, RFX3, CCDC50, CCN6, ARRDC4, BTBD3, PDZRN3,
SCG5, CELF4, H2AB2, SP4, ELOVL5, CABIN1, RABEP2, ALPK1, CST5, LDB2, TRAF1, YIPF5, DAZL, PAX6, DDX10, DLGAP1, PPP2R2B, SNX12, ARL6IP6, CXADR, ECRG4, SLC30A10, EOMES, DLX6, GADD45G,
SERTAD2, USP6NL, AMER3, TEX29, DAZ3, SLC35F5, H2AB1, PIK3R2, BRSK2, SETD1A, CTBP2, SALL3, REG1B, TCF7L2, GSK3B, PPP1R37, HOOK1, AKAP7, NCK2, ITGA1, ATXN1, C5, B3GAT1, EGLN3, CPB2,
ENTPD2, RAD51B, BTG1, ZNF532, QRFPR, SEMA3A, EXTL3, FGGY, DNAJC18, NSMAF, EPHA5, IQCJ-SCHIP1, TPRA1, SLC17A6, HAPLN1, H4C9, PCSK5, MED28, VCAN, EIF4G3, CRB2, PTPRU, UBE2U, ARL3, DENND1B,
FAM107B, SDK2, INPP5F, CLIP2, RSBN1, CACNA2D1, SOX6, ESCO1, VEPH1, MBOAT7, LIX1, LRRC4C, SPRY2, RALGPS1, TSLIG3A, FYN, FRY, ROBO1, SGCE, SFRP1, PLCB4, LINGO2, ETNK1, CRTC3, ZMAT4,
TTC28, PRDM1, CAMK1G, ESR2, ARFGAP2, GRM5, EPHA3, OTX2, REV1, BLM, TNS1, NEDD1, ZNF143, STPG2, ZHX3, MATN1, SYBU, MYZAP, GRIA1, TLL1, LIPI, GREB1L, SLC12A8, CTSC, ATP8A2,
ZNF703, MYORG, KIZ, FKBPL, BCAT1, CCSER1, GPM6B, LRRN3, AASDH, GPR151, TMEM238, LNX1, LUZP2, TENM4, CREB1, TLR1, LIPG, H4C1, LGR4, KDM3A, UFL1, CSTPP1, CDK5RAP3, AIP, ATP5MGL,
IL12A, TEX35, THEMIS, TMEM108, SLC26A5, TEX36, NALCN, CLIP4, PTPRK, HACE1, EZR, ABHD17B, NRN1, HEMK2, JUN, MEIS2, UBTD2, PDE12, AFF3, KCNK2, NEUROG2, GLRX3, KLF9, MYO16, DNAJC24,
ZNF518A, MND1, ADAMTS18, PABPC1, ID2, POU2F1, BRPF1, GATB, CA8, MTNR1B, PLK2, CTNNB1, FABP7, PLXNA2, GCOM1, IMPA1, PPIP5K2, PRIM2, CD24, TOM1L2, COL4A3, TFB1M, H2AB3, PANK2, USP25,
NR2E3, SETBP1, DCBLD1, DAZ1, BMI1, MOV10L1, ATXN10, GRID1, HDAC9, GPR142, KCNH7, SV2C, PKNOX2, CACNG5, RPL28, CLEC14A, AKAP10, CRACD, TCF12, SIVA1, TMTC4, E2F7, ACIN1, CDCA7, FBXO8,
RBFOX1, DNAAF6, TBC1D9B, RILPL2, GAPVD1, SLC4A3, ARID1A, KIF16B, NAV3, CNTNAP4, OPCML, PITPNB, BRMS1, ATPSCKMT, EFNB2, EDNRB, SOX4, PRPF19, MDFIC, PEA15, TMEM182, GFRA1, HDGFL1, YIPF6, ISL1,
EPHB1, CDH8, TBC1D1, COMMD3, H4C5, DYNLT5, TAPT1, CIRSR, ALOXE3, CARTPT, TMEM38B, IRX2, ELK3, FAM110B, SUSD2, NUFIP1, ADCK1, PTPRT, DKK3, NTNG1, ACTBL2, BCL2L11, NEDD4L, SPECC1, RPL38,
CCNG2, TADA1, SOX5, GREM1, GDPD5, ANKRD6, FAM184B, REG3A, HES1, FGD6, FRMD4A, NR2E1, CASTOR3P, ARHGEF4, INHBA, H4C6, CEP350, LRRC7, PALMD, DPYD, DTD2, SNCAIP, TRPM3, LMX1A, SGIP1,
KIAA0040, KLF7, NMU, SFXN2, KAT6B, MAP2, B4GAT1, EIPR1, FOXP1, CAPN6, H4C13, DENND1A, KIRREL3, H4C11, SLC7A11, NFE2L3, NUDT7, KCNN2, ACAA2, FUT9, ST3GAL1, KLF3, ABHD2, NRP1, ITPRID2,
SNRNP35, ZNF608, ZCCHC7, CERS5, NKX6-1, UNC5C, SFSWAP, ATF7, BAHCC1, WDFY2, TRPC1, EEF1B2, SNX2, MALT1, RBFOX2, SPATS2, DIRAS2, GCLC, POLR2M, LRGUK, SCRN3, TRIO, G2E3, WRN, MFGE8,
PTN, CASD1, ATP8B1, SEC23A, PCDH18, SLAMF6, HEG1, POC5, INO80, TUBA1A, TAS2R1, BCLAF1, PITRM1, GPR39, ANGPTL2, HMGN3, TIAM2, UBXN2B, CIBAR1, NDUFS1, NEGR1, CTTN, PCDH9, CHD2, PHYHIPL,
SYT11, ANXA5, TNR, LNPEP, ITGB1, PHTF1
